PMC2783472__F2
Homo sapiens, Harmonizome dataset PFOCR Pathway Figure Associations 2024

Impaired DNA Damage Response - an Achilles' Heel Sensitizing Cancer to Chemotherapy and Radiotherapy (Pathway Figure Optical Character Recognition, )

Study: PMC2783472
Link: https://pfocr.wikipathways.org/figures/PMC2783472__F2.html
Set type: pathway
Association: protein-pathway associations extracted from figures in published literature
Measurement: association by literature curation

Genes (9):
- ATM (ATM serine/threonine kinase)
- ATR (ATR checkpoint kinase)
- BAX (BCL2 associated X, apoptosis regulator)
- BRCA1 (BRCA1 DNA repair associated)
- CDC25A (cell division cycle 25A)
- CDC25C (cell division cycle 25C)
- CDK1 (cyclin dependent kinase 1)
- CDK2 (cyclin dependent kinase 2)
- PML (PML nuclear body scaffold)
